Organism: Homo sapiens
Source: Probes & Drugs

Targets (13):
- ALOX15 (arachidonate 15-lipoxygenase): biochemical pActivity 5.59
- CYP3A4 (cytochrome P450 family 3 subfamily A member 4): biochemical pActivity 4.9
- FTL (ferritin light chain): biochemical pActivity 4.85
- HPGD (15-hydroxyprostaglandin dehydrogenase): biochemical pActivity 5.25
- HSD17B10 (hydroxysteroid 17-beta dehydrogenase 10): biochemical pActivity 4.6
- KDM4E (lysine demethylase 4E): biochemical pActivity 4.4
- KMT2A (lysine methyltransferase 2A): biochemical pActivity 4.4
- LMNA (lamin A/C): biochemical pActivity 4.45
- MAPK1 (mitogen-activated protein kinase 1): biochemical pActivity 4.4
- MAPT (microtubule associated protein tau): biochemical pActivity 5.25
- MEN1 (menin 1): biochemical pActivity 4.4
- RORC (RAR related orphan receptor C): biochemical pActivity 5.25
- TP53 (tumor protein p53): biochemical pActivity 5.0

Compound: PD000599
